Transcription factor: ZNF554 (zinc finger protein 554)
Species: Homo sapiens
Database: ChEA3 tissue library, ovary
Content: genes co-expressed with the factor in samples of this tissue

Co-expressed genes (300):
ZNF347, AC110926.4, MTO1, LRTOMT, AL354828.1, SLC25A16, CFAP74, LRRC57, LRRC2, SLC35E3, ZSCAN5A, ZNF674, C5AR2, CNR2, SEPTIN7P2, AL023806.1, RNFT2, P2RX3, ABHD1, RP11-307A17.2, FAM221A, SLC4A5, HLA-V, FBXO15, C4orf36,
AL353898.1, WDR31, MGC2752, CTD-2521M24.4, TRIM22, DRAXIN, PRSS40A, CA5A, ZC3H11D, ZNF665, RILPL2, WDPCP, SSTR2, MORC4, ZNF445, CHST5, CEACAM22P, RP11-390M11.1, ZNF546, TMEM192, CRX, TVP23C, RP11-388M20.7, DMAC2L, SUZ12P1,
ZNF788P, POU2AF1, SVOP, ZNF549, ZNF677, CERS5, RHBG, ASB11, MUC6, CFAP251, MED18, TBC1D32, FAM227A, ZBTB3, MS4A10, KLRD1, ST8SIA1, INO80C, VWA5B1, ZNF26, KYNU, RPH3A, CHIT1, HNRNPA1P54, DUOX1,
DHX9P1, AL353662.1, TMEM213, RP11-286N22.8, CCNB3P1, TMEM212, EFCAB12, MGAT4C, ICA1L, NDUFV3, RP1-296G17.3, BTBD7P1, LRIG2, AMD1P4, KCNK6, RAD51D, REXO1L1P, ZNF667, MOGAT3, RABL2A, DLEU1, MARCKSL1P2, IL40, GABPB2, EBPL,
TNR, RP5-827C21.1, SERINC4, ZNF556, MECOM, NME6, MTCO1P1, CDKL5, AL354828.2, SAG, PCDHB1, RP11-176H8.1, ZBTB8A, KLK2, FAM228B, PCDHA4, RAD54L2, ABCC9, MEFV, LSAMP, CACNA1A, DAPK2, CNPY4, FNIP2, PLA2G4C,
IFT22, SLC14A2, ZNF19, ADAMTS4, GTF2IP11, ZNF8, FKBP14, CCDC122, ZNF793, CCDC125, TRIM72, TRMT9B, RP4-575N6.2, CNKSR3, LST1, ZNF558, PROSER3, KCTD19, SLC38A6, PIPSL, ZNF726, CMSS1, NMUR1, MORN3, MSH5,
P2RX5-TAX1BP3, KLLN, PGBD4, AC092933.4, POU6F1, RSKR, CFAP97D1, RP11-44M6.3, ONECUT3, IFT81, PAIP1P1, FBXO48, C2orf92, RP11-266I3.1, ASB3, MTRFR, ZNF506, TCEANC2, SULT1B1, SLC35G4, TMEM266, GLRA3, HELB, MYLK3, SHOX,
AC073065.3, GTF2IRD2, RP11-814E24.1, AGO2, GAPDHP46, KRT18P31, ATAD3C, SETD4, FRK, PGAM4, CROCC2, ASTN2, TSLIG3C, TCTN1, NPFFR1, NANOG, PPP4R3C, ZNF101, AC003002.6, ATP9B, TRIM56, DPPA4, TOGARAM2, LRRC74BNL, CYSLTR1,
SBK1, TSPAN10, CYP3A5, CD300E, RP11-506B6.7, PDHX, CHEK1, INKA2, PLA2G7, ZNF577, PABPC1P13, FAM153CP, FLI1, TMEM45A, GPM6A, MAST1, METTL2B, RP11-638L3.4, ACSF3, CFAP54, ZNF585B, RNF122, USHBP1, RP11-74M13.4, DPH3P2,
PTDSS1, SNX18P3, TRIM52, PRKN, AC004893.10, MTND2P12, NDUFB4P11, TBC1D8B, GNRHR2, RPS27AP2, TBR1, ZNF333, RP11-483G21.3, RP11-730A19.5, OR7E94P, ZNF713, SLC26A8, SWAP70, BORCS8, ATXN3, LGI1, ZNF766, OR52X1P, NBPF3, TMEM231,
PRR23C, MIPOL1, ATXN1, RPL13P4, ZNF891, PRXL2C, ATP6V1G2, RP11-347C12.3, MAB21L3, CTD-3035D6.1, DOCK11P1, CHST12, MPV17L, GS1-44D20.1, GDPGP1, PPFIBP2, OLIG1, ALG1L2, ADGRF2P, CLN3, BCLAF3, HHLA2, PEX26, NMNAT1, HRH2,
CATIP, ZNF807P, CCDC142, ZNF527, RP11-416N13.1, ZNF670-ZNF695, FGF13, RPL7P41, CCR4, CTD-2540L5.9, CTD-2014B16.2, ZNF273, MYCT1, MRPS17P1, LGMNP1, SCD5, RP11-864N7.1, NANOGNBP3, RPAP2, KPNA5, RP11-293A21.2, ALG14, GAB3, LRRC37A5P, GTF2IP7
